Respiratory Tract Diseases
Homo sapiens, DisGeNET, curated associations

UMLS: C0035242
Class: Disease or Syndrome

Associated genes (6):
- TNF (tumor necrosis factor): score 0.32; CTD; 1 papers
- ALB (albumin): score 0.31; CTD; 1 papers
- IFNG (interferon gamma): score 0.31; CTD; 1 papers
- DAPK1 (death associated protein kinase 1): score 0.30; CTD; 1 papers
- ACE (angiotensin I converting enzyme): score 0.30; CTD; 1 papers
- PEPD (peptidase D): score 0.30; CTD; 1 papers
